Disease: Lessel-Kubisch Syndrome
Species: Homo sapiens
Database: Rat Genome Database disease ontology annotations
Description: A disease characterized by short stature and progeroid features, including prematurely gray hair, pinched facies, and scleroderma-like skin changes.
Identifier: DOID:9004277
Synonyms: LSKB
Parent terms: is a Premature Aging; is a Dwarfism
Evidence codes: IAGP association of genotype and phenotype

Genes annotated directly (1):
- MDM2 (MDM2 proto-oncogene): IAGP from OMIM; IAGP from ClinVar PMID:25741868
